Organism: Homo sapiens
Source: Alliance of Genome Resources disease annotations
Evidence codes: IAGP association of genotype and phenotype

Associated genes (1):
- HTRA1 (HtrA serine peptidase 1): implicated, IAGP

Disease: autosomal dominant cerebral arteriopathy with subcortical infarcts and leukoencephalopathy 2
A CADASIL characterized by stroke, transient ischemic attacks, cognitive impairment, dementia, balance impairment, gait disturbance, headaches, and/or seizures associated with early confluent or confluent diffuse white matter hyperintensities that has material basis in heterozygous mutation in the HTRA1 gene on chromosome 10q26.
Identifier: DOID:0111036
Synonyms: autosomal dominant cerebral arteriopathy with subcortical infarcts and leukoencephalopathy type 2; CADASIL 2; CEREBRAL ARTERIOPATHY, AUTOSOMAL DOMINANT, WITH SUBCORTICAL INFARCTS AND LEUKOENCEPHALOPATHY, TYPE 2; CEREBRAL ARTERIOPATHY WITH SUBCORTICAL INFARCTS AND LEUKOENCEPHALOPATHY 2; HTRA1-RELATED AUTOSOMAL DOMINANT CEREBRAL SMALL VESSEL DISEASE
Parent terms: is a autosomal dominant disease; is a CADASIL
